NFIL3 (nuclear factor, interleukin 3 regulated)
Homo sapiens, ChEA3 tissue library, all tissues

Content: genes co-expressed with the factor in samples of this tissue

Co-expressed genes (300):
MCL1, TREM1, FOSL2, CSRNP1, BCL6, NAMPT, STX11, TRIB1, IRAK3, MXD1, PROK2, TLR2, PLBD1, RP1-229K20.5, ELF4, AP5B1, C5AR1, RELT, NLRP3, TLR4, MYADM, ADGRG3, THEMIS2, GLT1D1, IL1R2,
NFKBIZ, CHST15, HCAR2, KDM6B, LILRB3, TREML4, VSIR, ACSL1, LIPN, TREML3P, GAB2, NOD2, ITPRIP, FMNL1, ARRB2, LYN, EVI2B, AQP9, KLF4, ADGRE5, CD300LB, FPR1, SERTAD2, FPR2, OSM,
SIRPB1, PTPRE, ITGAX, CLEC12A, CFP, NCF2, APOBR, FRAT1, PICALM, CSF2RB, ZDHHC18, P2RY13, ZFP36, BCL3, ARAP1, BACH1, IL13RA1, PPTC7, TMEM127, ITGAM, HRH2, MYO1F, PRMT2IP, NFAM1, DENND5A,
PELI1, SIGLEC5, DYSF, RNF149, SMAP2, HCK, TREML2, VNN2, HCAR3, IGF2R, SLC12A6, LILRA1, TLR8, ADAM8, NADK, SPI1, ELL, FGR, IL17RA, CTSS, LILRA2, LITAF, CEACAM3, RARA, PTGS2,
MEF2D, TMEM71, RASGRP4, TNFRSF10C, VASP, CSGALNACT2, AHR, CPPED1, AOAH, SLC6A6, TGOLN2, MAPKAPK2, TRIM25, RIN3, KHNYN, AC018755.18, SNX18, CLEC7A, MAP3K3, IL6R, ETS2, N4BP1, KRASP1, CXCR1, ADGRE2,
ALOX5, NDEL1, LILRA6, GADD45B, MNDA, CEBPB, FBRS, CXCR2, APOBEC3A, PLCB2, SIGLEC14, CSF3R, PHC2, GK, PPP1R18, SLC11A1, WAS, SLED1, MMP25, DENND3, C19orf38, CLEC4E, SIRPB2, LRRFIP1, BTG2,
ATG16L2, NIBAN1, LATS2, CCR1, GNA13, CD302, PPP1R15A, SUSD6, EHBP1L1, TTC7A, XPO6, NAMPTP1, OSCAR, MPEG1, KLF9, GMIP, CEBPD, CH507-42P11.8, RNF19B, NBEAL2, PILRA, ADM, PHF21A, PRKCD, FCN1,
CLEC4D, NCF1B, ARHGAP26, AMPD2, LILRB2, SBNO2, FCGR3B, LYZ, HBEGF, MYD88, RP11-206L10.2, TNFRSF1B, SRGN, MED13L, C1RL, KLF13, ABTB1, ZDHHC7, TFE3, MAPK14, RASSF2, LRRC25, IFNGR1, TAB2, STEAP4,
BHLHE40, SSH2, C10orf105, SECTM1, PER1, GLIPR2, STK40, EFHD2, TLR1, SIRPD, LRP10, ZC3H12A, HK3, CR1, GS1-124K5.9, TGFB1, PBX2, TBC1D25, PTAFR, DOCK2, KLF6, FAM157A, ADGRE3, MEDAG, ATF3,
FCGR2C, SOCS3, PIK3R5, TLE3, KDM7A, PLEKHO2, RELL1, SIGLEC9, FGL2, ZCCHC2, STAT6, CYP4F3, MYO9B, LCP1, PLXNC1, SMCR8, TPP1, F5, JAML, RPS6KA3, RIPK2, APAF1, RASSF5, UBALD2, CTDSP1,
RP11-925D8.3, DOK3, ITPKC, RXRA, ARHGEF2, WDR26, CDA, ARHGAP30, STAT5B, PNRC1, RBMS1, BST1, FFAR2, RIT1, CASP4, ZYX, ISY1-RAB43, IGSF6, OTUD1, CXCL16, S100A9, CHST11, MAP2K3, GRK2, RAB20,
RGS2, NLRC4, TNFRSF1A, IL1R1, NCF4, ERRFI1, RP11-172F4.2, FURIN, HCLS1, CXCL8, HAL, CD1D, NCF1, MEGF9, OGFRL1, ADGRE1, IRS2, PYGL, LILRA5, FNDC3B, MOB3A, ARHGAP27, TMEM164, GCA, MSRB1
